Gene-disease associations from all sources, text mining included, DisGeNET
Organism: Homo sapiens

RETINAL DYSTROPHY WITH INNER RETINAL DYSFUNCTION AND GANGLION CELL ABNORMALITIES: ITM2B
RETINAL DYSTROPHY WITH MACULAR STAPHYLOMA: CFAP410
RETINAL DYSTROPHY WITH OR WITHOUT EXTRAOCULAR ANOMALIES: RCBTB1
RETINAL DYSTROPHY WITH OR WITHOUT MACULAR STAPHYLOMA: CFAP410
RETINAL DYSTROPHY, IRIS COLOBOMA, AND COMEDOGENIC ACNE SYNDROME: RBP4, FFAR4
RETINAL DYSTROPHY, JUVENILE CATARACTS, AND SHORT STATURE SYNDROME: RDH11
RETINITIS PIGMENTOSA 12 (disorder): CRB1, CACNA1S, PITPNM3
RETINITIS PIGMENTOSA 19: ABCA4
RETINITIS PIGMENTOSA 27: NRL, IL1B, IL10, TNF
RETINITIS PIGMENTOSA 28: FAM161A
RETINITIS PIGMENTOSA 29 (disorder): WDR17
RETINITIS PIGMENTOSA 30: FSCN2
RETINITIS PIGMENTOSA 33 (disorder): SNRNP200, SOX2
RETINITIS PIGMENTOSA 35: SEMA4A
RETINITIS PIGMENTOSA 36: PRCD, CYGB
RETINITIS PIGMENTOSA 37 (disorder): NR2E3
RETINITIS PIGMENTOSA 38 (disorder): MERTK
RETINITIS PIGMENTOSA 39 (disorder): USH2A
RETINITIS PIGMENTOSA 4, AUTOSOMAL RECESSIVE: RHO
RETINITIS PIGMENTOSA 40 (disorder): PDE6B
RETINITIS PIGMENTOSA 41 (disorder): PROM1
RETINITIS PIGMENTOSA 42: KLHL7
RETINITIS PIGMENTOSA 43: PDE6A
RETINITIS PIGMENTOSA 44: RGR
RETINITIS PIGMENTOSA 45: CNGB1, COL11A1
RETINITIS PIGMENTOSA 47: SAG
RETINITIS PIGMENTOSA 48: GUCA1B
RETINITIS PIGMENTOSA 49: CNGA1, NIPAL1
RETINITIS PIGMENTOSA 51: TTC8
RETINITIS PIGMENTOSA 53: RDH12
RETINITIS PIGMENTOSA 54: PCARE
RETINITIS PIGMENTOSA 55: ARL6
RETINITIS PIGMENTOSA 56: IMPG2
RETINITIS PIGMENTOSA 57: PDE6G
RETINITIS PIGMENTOSA 58: ZNF513
RETINITIS PIGMENTOSA 59: DHDDS
RETINITIS PIGMENTOSA 60: PRPF6
RETINITIS PIGMENTOSA 61: CLRN1, CLRN1-AS1
RETINITIS PIGMENTOSA 62: MAK, TMEM14B
RETINITIS PIGMENTOSA 64: C8orf37, C8orf37-AS1
